Relations of Homo sapiens TRH in curated interaction databases, through Pathway Commons

TRH interacts with ARRB2 (HPRD) [PMID 12473660]; CPE (HPRD) [PMID 12270926]; KCNIP4 (IntAct/BioGRID) [PMID 32296183]; LCN2 (IntAct/BioGRID) [PMID 32296183]; TRHR (HPRD) [PMID 15117874].